INTS4P1 (Homo sapiens): relations recorded in MSigDB transcription factor motif sets

INTS4P1 has its expression controlled by NR3C1; ZNF384.